regulation of cell fate specification (GO:0042659)
Caenorhabditis elegans, WormEnrichr library GO Biological Process AutoRIF Predicted zscore

Set type: genes predicted for the term from their co-expression with genes already linked to it

Genes (200):
aat-3, afd-1, agr-1, ags-3, alr-1, arrd-4, ast-1, atf-2, atf-6, B0198.3, B0250.12, bath-38, baz-2, bed-2, bet-2, C05D9.7, C05E11.3, C06B8.7, C08F1.11, C16H3.3, C35E7.4, C40A11.6, C44H9.7, C52B9.8, cam-1,
cbp-1, cdc-14, cdc-25.2, cdh-9, ced-11, ceh-20, ceh-27, ceh-34, ceh-58, ceh-6, cey-1, cfz-2, chd-7, che-2, chts-1, cls-3, cnt-2, coh-1, cpg-24, crb-1, cst-1, cwn-2, daf-1, daf-19, ddr-2,
dgn-1, din-1, dip-2, dlg-1, dma-1, dmd-4, dpy-21, dpy-27, dsh-1, dyf-7, ebax-1, efn-4, egl-27, egl-30, egl-46, elt-6, epc-1, epn-1, eri-12, eya-1, F07A5.4, F13E9.11, F14B4.1, F20C5.6, F33E2.5,
F33G12.6, F38B6.6, F46H5.4, F47G4.4, F52G3.1, F53B3.5, F57A8.1, F57G12.1, F58H1.5, F59B2.8, faxc-1, fbxc-40, flcn-1, fmil-1, ftt-2, gei-4, gldi-4, goa-1, gogo-1, grdn-1, grk-1, hbl-1, hmg-1.2, hmp-1, hmr-1,
hpk-1, hst-3.2, ifa-3, igcm-3, igcm-4, jmjd-3.1, K01A2.3, K09F5.6, K10C3.4, kal-1, ldb-1, let-526, lgl-1, lin-17, lin-59, lin-66, lrch-1, lron-11, mab-20, madd-2, magi-1, mbk-2, mec-8, mig-10, miz-1,
mls-2, mps-2, myrf-2, nab-1, ncam-1, ncx-3, nhr-46, nlr-1, nsy-1, nsy-4, osg-1, pat-9, pha-4, plx-2, pros-1, ptp-3, pxd-1, R02D5.1, R03H10.2, R04E5.8, rabr-1, rga-2, rgs-1, rhgf-2, rig-1,
rig-5, sax-3, scd-1, scpl-3, sdn-1, set-19, set-20, sfrp-1, skr-21, smp-1, somi-1, sor-1, spc-1, spig-12, sto-1, sup-26, sup-37, syd-2, syd-9, syg-2, T09B4.5, T26C12.3, tbx-2, tlp-1, toca-1,
tol-1, tsp-17, ttx-1, ttyh-1, twf-2, unc-115, unc-3, unc-5, unc-6, unc-84, unc-86, vab-1, vab-15, vab-3, W03G11.4, W04A8.4, Y49A10A.2, Y67D8C.9, zag-1, zfp-1, zig-10, ZK287.1, ZK484.3, ZK512.1, ztf-6
